Gene set: Decreased Circulating Phosphate Level (MP:0000198)
Species: Mus musculus
Database: Enrichr library KOMP2 Mouse Phenotypes 2022
Set type: genes associated with a phenotype
Resource: https://www.mousephenotype.org/

Genes (54):
- Aoc1 (amine oxidase, copper-containing 1)
- Arhgap23 (Rho GTPase activating protein 23)
- Aspn (asporin)
- Boc (BOC cell adhesion associated, oncogene regulated)
- Calcoco1 (calcium binding and coiled coil domain 1)
- Cdkl2 (cyclin dependent kinase like 2)
- Cfb (complement factor B)
- Chd3 (chromodomain helicase DNA binding protein 3)
- Cox8a (cytochrome c oxidase subunit 8A)
- Cyp17a1 (cytochrome P450, family 17, subfamily a, polypeptide 1)
- Cyp27b1 (cytochrome P450, family 27, subfamily b, polypeptide 1)
- Dapk3 (death-associated protein kinase 3)
- Dpp9 (dipeptidylpeptidase 9)
- Drg2 (developmentally regulated GTP binding protein 2)
- Dytn (dystrotelin)
- Exph5 (exophilin 5)
- Fads3 (fatty acid desaturase 3)
- Fbxo10 (F-box protein 10)
- Fsd2 (fibronectin type III and SPRY domain containing 2)
- Ftsj1 (FtsJ RNA 2'-O-methyltransferase 1)
- Gna11 (guanine nucleotide binding protein, alpha 11)
- Hlcs (holocarboxylase synthetase (biotin- [propriony-Coenzyme A-carboxylase (ATP-hydrolysing)] ligase))
- Ints6l (integrator complex subunit 6 like)
- Jup (junction plakoglobin)
- Kdm2b (lysine (K)-specific demethylase 2B)
- Kics2 (KICSTOR subunit 2)
- Ly6g6d (lymphocyte antigen 6 family member G6D)
- Lypd6b (LY6/PLAUR domain containing 6B)
- Minar2 (membrane integral NOTCH2 associated receptor 2)
- Mpig6b (megakaryocyte and platelet inhibitory receptor G6b)
- Mr1 (major histocompatibility complex, class I-related)
- Mtif3 (mitochondrial translational initiation factor 3)
- Nos3 (nitric oxide synthase 3, endothelial cell)
- Olig1 (oligodendrocyte transcription factor 1)
- P3h3 (prolyl 3-hydroxylase 3)
- Phex (phosphate regulating endopeptidase homolog, X-linked)
- Prkab1 (protein kinase, AMP-activated, beta 1 non-catalytic subunit)
- Prss2 (serine protease 2)
- Raver2 (ribonucleoprotein, PTB-binding 2)
- Rcc1l (reculator of chromosome condensation 1 like)
- Sec31b (SEC31 homolog B, COPII coat complex component)
- Selenbp1 (selenium binding protein 1)
- Sema3e (sema domain, immunoglobulin domain (Ig), short basic domain, secreted, (semaphorin) 3E)
- Septin3 (septin 3)
- Slc47a1 (solute carrier family 47, member 1)
- Srek1 (splicing regulatory glutamine/lysine-rich protein 1)
- Srpx2 (sushi-repeat-containing protein, X-linked 2)
- Surf4 (surfeit gene 4)
- Svep1 (sushi, von Willebrand factor type A, EGF and pentraxin domain containing 1)
- Syt7 (synaptotagmin VII)
- Tmem163 (transmembrane protein 163)
- Trap1 (TNF receptor-associated protein 1)
- Trpm6 (transient receptor potential cation channel, subfamily M, member 6)
- Vegfb (vascular endothelial growth factor B)
